Sirt6 (sirtuin 6) (part 1 of 2)
Mus musculus, TFLink, small- and large-scale evidence

Targets (5530):
1700001O22Rik, 1700020L13Rik, 1810010H24Rik, 1810024B03Rik, 2010109A12Rik, 2310057M21Rik, 2310061I04Rik, 2410002F23Rik, 2610318N02Rik, 2700049A03Rik, 2810408A11Rik, 4833439L19Rik, 4930503L19Rik, 4930507D05Rik, 4930519P11Rik, 4930524J08Rik, 4930535I16Rik, 4930558K02Rik, 4931422A03Rik, 4933406P04Rik, 4933408J17Rik, 4933424G06Rik, 4933427D14Rik, 4933430I17Rik, 5730522E02Rik,
6430550D23Rik, 9030612E09Rik, 9530068E07Rik, A130057D12Rik, A330017A19Rik, A730061H03Rik, A730071L15Rik, A830005F24Rik, A930004D18Rik, A930033H14Rik, AA474408, Aak1, Aamdc, Aamp, Aard, Aars2, Aarsd1, Aasdh, Aasdhppt, Abca3, Abca5, Abca7, Abcb10, Abcb6, Abcc10,
Abcc4, Abcc5, Abcd1, Abce1, Abcf1, Abcf2, Abcf3, Abcg2, Abhd11, Abhd12, Abhd14a, Abhd14b, Abhd16a, Abhd17b, Abhd17c, Abhd18, Abhd4, Abi2, Abitram, Abl1, Abl2, Ablim2, Ablim3, Abr, Abtb1,
Abtb3, Acaa1a, Acaa2, Acaca, Acad10, Acad11, Acad12, Acads, Acadsb, Acap3, Acbd4, Accs, Acd, Acin1, Aco1, Aco2, Acot13, Acot8, Acox1, Acox3, Acp1, Acp2, Acp6, Acp7, Acsf2,
Acsf3, Acsl6, Acss2, Actb, Actl6a, Actn1, Actn3, Actr1b, Actr2, Actr3b, Actr6, Actrt3, Acvr1b, Acyp1, Adam12, Adam15, Adam22, Adam23, Adam9, Adamts14, Adamts18, Adamts19, Adamts3, Adamts4, Adamts8,
Adar, Adat2, Adat3, Adck1, Adck2, Adck5, Adcy3, Add1, Add3, Adgra3, Adgrg6, Adgrl2, Adgrv1, Adh5, Adipor2, Adk, Ado, Adora2b, Adprh, Adprm, Adprs, Adrb2, Adrm1, Aebp1, Aebp2,
Afap1l2, Afdn, Aff1, Aff4, Afg1l, Afg2a, Afmid, Aftph, Agap1, Agbl5, Agfg1, Agl, Ago2, Agpat1, Agpat2, Agpat3, Agpat5, Agps, Agrn, Agrp, Agtpbp1, Agtrap, Ahctf1, Ahcyl1, Ahcyl2,
Ahdc1, Ahnak2, Ahsa1, Ahsa2, Aida, Aifm2, Aimp1, Aip, Airim, Ak4, Ak6, Ak8, Ak9, Akap1, Akap10, Akap17b, Akap8l, Akap9, Akirin1, Akr1a1, Akr1b1, Akr1b10, Akt1s1, Akt2, Akt3,
Aktip, Alad, Alas1, Aldh16a1, Aldh18a1, Aldh1a2, Aldh1a3, Aldh3a2, Aldh6a1, Aldh7a1, Aldh9a1, Aldoa, Alg1, Alg10, Alg11, Alg12, Alg14, Alg2, Alg3, Alg5, Alg9, Alk, Alkbh1, Alkbh3, Alkbh4,
Alkbh5, Alkbh6, Alkbh7, Als2, Als2cl, Alyref, Ambra1, Amd1, Amdhd2, Amfr, Amigo2, Amotl2, Ampd2, Anapc13, Anapc15, Anapc16, Anapc2, Anapc4, Anapc5, Anapc7, Ang, Angel2, Ank2, Ankfy1, Ankhd1,
Ankle2, Ankmy2, Ankrd10, Ankrd12, Ankrd13a, Ankrd17, Ankrd24, Ankrd26, Ankrd33b, Ankrd42, Ankrd54, Ankrd9, Anks1b, Anks3, Ankzf1, Anln, Ano10, Ano4, Anp32a, Anp32e, Antkmt, Antxr2, Ap1ar, Ap1g1, Ap1m1,
Ap1s1, Ap1s3, Ap2a1, Ap2a2, Ap2b1, Ap3b1, Ap3b2, Ap3m1, Ap3s1, Ap4b1, Ap4e1, Ap4m1, Ap4s1, Ap5b1, Ap5m1, Apaf1, Apbb1, Apbb3, Apc, Apeh, Apex2, Aph1b, Aph1c, Api5, Aplp2,
Apobec3, Apoe, App, Appl2, Aprt, Aptx, Aqp11, Arf3, Arf6, Arfgap1, Arfgap2, Arfgap3, Arfgef1, Arfip1, Arfip2, Arhgap1, Arhgap10, Arhgap11a, Arhgap12, Arhgap17, Arhgap20, Arhgap21, Arhgap26, Arhgap28, Arhgap31,
Arhgap35, Arhgap44, Arhgdia, Arhgef11, Arhgef12, Arhgef16, Arhgef17, Arhgef2, Arhgef39, Arid1a, Arid1b, Arid3a, Arid3b, Arid4a, Arid5a, Ark2c, Ark2n, Arl1, Arl14ep, Arl16, Arl2bp, Arl3, Arl4a, Arl4c, Arl5a,
Arl5b, Arl6, Arl6ip6, Arl8a, Armc6, Armc7, Armc9, Armh1, Arpc1a, Arpc1b, Arpc3, Arpc5, Arpc5l, Arrdc3, Arsg, Arsk, Arv1, Arvcf, Asah1, Asap1, Asb1, Asb15, Asb3, Asb6, Asb7,
Ascc1, Ascc2, Asf1b, Ash1l, Ash2l, Asic1, Asl, Asnsd1, Asphd1, Aspscr1, Asrgl1, Asxl1, Asxl2, Asxl3, Atad1, Atad2b, Atad3a, Ate1, Atf1, Atf2, Atf3, Atf4, Atf5, Atf6, Atf6b,
Atf7, Atg10, Atg13, Atg3, Atg4b, Atg4c, Atg9a, Atg9b, Atl1, Atl2, Atn1, Atp11b, Atp13a3, Atp1a1, Atp1b1, Atp2a2, Atp2b1, Atp2c1, Atp5f1c, Atp5mc1, Atp5mc2, Atp5mc3, Atp5mk, Atp5pb, Atp5pd,
Atp5pf, Atp5po, Atp6ap1, Atp6v0a1, Atp6v0a2, Atp6v0b, Atp6v0e, Atp6v1a, Atp6v1c2, Atp6v1d, Atp6v1f, Atp6v1g2, Atp7b, Atp8a1, Atp8a2, Atp8b2, Atp8b3, Atpaf1, Atpsckmt, Atraid, Atrip, Atrn, Atrx, Atxn2, Atxn2l,
Atxn7, Atxn7l1, Atxn7l2, Atxn7l3, AU041133, Aup1, Aurkaip1, Auts2, Avl9, Avpi1, AW146154, AW554918, Axin2, AY074887, Azi2, Azin1, B3gnt5, B430218F22Rik, B4galnt3, B4galnt4, B4galt1, B4galt3, B4gat1, B9d1, B9d2,
Babam2, Bace1, Bach1, Bach2, Bad, Bag1, Bag2, Bag4, Bag5, Bahcc1, Baiap2, Baiap2l2, Bambi, Banp, Bap1, Barx2, Batf2, Baz1a, Baz1b, Baz2b, Bbc3, Bbip1, Bbof1, Bbs10, Bbs4,
Bbs5, Bbs7, Bbx, BC024978, BC025920, BC034090, BC049762, BC051142, Bcam, Bcan, Bcap31, Bcar1, Bcar3, Bcas2, Bcas3, Bcat1, Bcat2, Bccip, Bckdk, Bcl2, Bcl2l1, Bcl2l11, Bcl2l12, Bcl3, Bcl6,
Bcl7a, Bcl7b, Bcl9l, Bclaf1, Bcor, Bcs1l, Bdh1, Bdp1, Becn1, Begain, Bend3, Bend6, Bhlhe40, Bicd1, Bicdl1, Birc2, Birc5, Bivm, Blcap, Blm, Blmh, Bloc1s1, Bloc1s3, Bltp3a, Blvrb,
Bmal1, Bmp4, Bmp6, Bmp7, Bmp8a, Bmper, Bmpr1a, Bms1, Bnc2, Bnip1, Bnip3l, Bod1, Bok, Bola2, Bop1, Borcs8, Bpgm, Bphl, Brap, Brat1, Brca1, Brd10, Brd2, Brd4, Brd9,
Brf2, Bri3bp, Brip1, Brix1, Brox, Brwd1, Bsdc1, Bsg, Bsn, Btbd1, Btbd10, Btbd2, Btbd9, Btd, Btf3, Btf3l4, Btg3, Bud23, Bud31, Bysl, Bzw2, C1d, C2, C2cd3, C2cd4c,
C8g, Ca13, Ca2, Ca7, Cab39, Cab39l, Cabp1, Cacfd1, Cachd1, Cacna1a, Cacna1h, Cacna2d3, Cacnb3, Cactin, Cacybp, Cad, Cadm4, Cadps2, Cage1, Calm1, Calm2, Calm3, Camk1d, Camk2d, Camk2g,
Camk2n2, Camsap2, Camta1, Camta2, Cand1, Canx, Capn10, Capns1, Caprin1, Caprin2, Capzb, Card10, Card19, Carf, Carm1, Carmil1, Caskin1, Caskin2, Casp6, Cast, Castor1, Casz1, Catsper2, Cbarp, Cbfa2t2,
Cbfb, Cbll1, Cbln1, Cbr3, Cbs, Cbx1, Cbx2, Cbx5, Cbx6, Cbx7, Cc2d1b, Ccdc102a, Ccdc106, Ccdc12, Ccdc122, Ccdc124, Ccdc134, Ccdc138, Ccdc146, Ccdc148, Ccdc149, Ccdc15, Ccdc157, Ccdc163, Ccdc17,
Ccdc171, Ccdc18, Ccdc191, Ccdc28a, Ccdc34, Ccdc40, Ccdc43, Ccdc47, Ccdc50, Ccdc51, Ccdc59, Ccdc61, Ccdc62, Ccdc71, Ccdc73, Ccdc74a, Ccdc85b, Ccdc86, Ccdc87, Ccdc88c, Ccdc9, Ccdc91, Ccdc92, Ccl25, Ccl27a,
Ccn2, Ccna2, Ccnb1, Ccnb1ip1, Ccnc, Ccnd1, Ccnd3, Ccndbp1, Ccne1, Ccne2, Ccng2, Ccni, Ccnjl, Ccnk, Ccnl1, Ccnl2, Ccnt2, Ccnyl1, Ccpg1, Ccser2, Cct5, Cct6b, Cct8, Cd1d1, Cd24a,
Cd276, Cd2bp2, Cd320, Cd47, Cdadc1, Cdan1, Cdc14a, Cdc14b, Cdc16, Cdc25a, Cdc25c, Cdc26, Cdc37l1, Cdc40, Cdc42bpa, Cdc42bpb, Cdc42bpg, Cdc42ep3, Cdc45, Cdc50a, Cdc5l, Cdc6, Cdc7, Cdc73, Cdca2,
Cdca3, Cdca5, Cdca7, Cdca7l, Cdca8, Cdh1, Cdh2, Cdh24, Cdin1, Cdiptos, Cdk10, Cdk11b, Cdk12, Cdk17, Cdk18, Cdk19, Cdk20, Cdk2ap1, Cdk2ap2, Cdk5, Cdk5rap3, Cdk6, Cdk8, Cdk9, Cdkal1,
Cdkl2, Cdkn2d, Cdnf, Cdpf1, Cdr2, Cds1, Cdyl, Cdyl2, Cebpa, Cebpd, Cebpg, Cebpz, Cecr2, Celf2, Celsr2, Celsr3, Cenatac, Cenpc1, Cenpk, Cenpl, Cenpm, Cenpn, Cenpp, Cenpu, Cenpv,
Cep104, Cep126, Cep162, Cep170, Cep19, Cep250, Cep290, Cep350, Cep41, Cep44, Cep55, Cep57, Cep57l1, Cep63, Cep68, Cep78, Cep83, Cep89, Cep97, Cept1, Cers5, Cert1, Cetn4, Cfap119, Cfap126,
Cfap184, Cfap221, Cfap298, Cfap410, Cfap46, Cfap54, Cfap57, Cfap61, Cfap69, Cfap77, Cfap97, Cflar, Cggbp1, Chac1, Chadl, Chaf1b, Chchd1, Chchd4, Chchd5, Chchd6, Chchd7, Chd1, Chd2, Chd4, Chd7,
Chd8, Chd9, Chek1, Chek2, Cherp, Chfr, Chic2, Chid1, Chka, Chkb, Chmp1a, Chmp2b, Chmp5, Chmp7, Chn1, Chn2, Chp1, Chrd, Chrna4, Chst11, Chst15, Chst2, Chsy1, Chsy3, Chtf18,
Chtf8, Chtop, Chuk, Ciao1, Ciao2b, Ciapin1, Ciart, Cib1, Cibar1, Cic, Cilk1, Cinp, Cip2a, Cipc, Cirbp, Cisd2, Cit, Ciz1, Ckap2, Ckap4, Cks2, Clba1, Clcn2, Clcn3, Clcn6,
Cldn12, Cldn3, Clgn, Clhc1, Clic1, Clint1, Clip1, Clk2, Cln8, Clock, Clp1, Clpp, Clptm1, Clptm1l, Clstn1, Clstn2, Cltb, Cltc, Clu, Cmc2, Cmip, Cmpk1, Cmtm3, Cnbd2, Cnbp,
Cnih3, Cnih4, Cnn3, Cnnm1, Cnnm3, Cnnm4, Cnot1, Cnot2, Cnot4, Cnot6, Cnot6l, Cnot8, Cnot9, Cnp, Cnppd1, Cnpy1, Cnpy4, Cnr1, Cntd1, Cntln, Cntnap2, Cntrl, Coa4, Coa5, Coa6,
Coa8, Coasy, Cobll1, Cog4, Cog5, Cog7, Cog8, Col13a1, Col27a1, Col4a1, Col4a2, Col5a1, Commd10, Commd2, Commd3, Commd5, Commd6, Comt, Comtd1, Cop1, Copa, Copb2, Cope, Cops2, Cops4,
Cops5, Cops7a, Cops7b, Cops9, Copz1, Coq4, Coq6, Coq9, Coro2b, Cotl1, Cox10, Cox11, Cox15, Cox19, Cox20, Cox4i1, Cox5a, Cox6a1, Cox6b2, Cox6c, Cox7c, Cpeb2, Cpeb3, Cplane1, Cplx1,
Cpm, Cpne8, Cpsf2, Cpsf3, Cpsf7, Cpt2, Cptp, Cpxm2, Cr1l, Cracdl, Cramp1, Crb3, Crbn, Crcp, Creb1, Creb3, Creb3l1, Crebzf, Creld1, Creld2, Crem, Crhr2, Cript, Cripto, Crk,
Crkl, Crlf2, Crls1, Crnkl1, Crtac1, Crtc1, Cry1, Crygn, Cryl1, Cryz, Cryzl1, Cse1l, Csgalnact1, Csnk1a1, Csnk1d, Csnk1g1, Csnk1g2, Csnk1g3, Csnk2b, Cspg5, Cspp1, Ctbp2, Ctbs, Ctcf, Ctdnep1,
Ctdsp1, Ctdspl, Ctdspl2, Cth, Ctnna3, Ctnnd1, Ctns, Ctps1, Ctr9, Ctsa, Ctsh, Cttnbp2, Cttnbp2nl, Ctu2, Cul1, Cul2, Cul5, Cuta, Cutc, Cux1, Cux2, Cwc15, Cwc22, Cwf19l1, Cxcr4,
Cxxc5, Cyb561, Cyb561d1, Cyb561d2, Cyb5a, Cyb5d1, Cyb5d2, Cyb5r1, Cyb5r3, Cyb5r4, Cyb5rl, Cybc1, Cycs, Cyfip1, Cyhr1, Cyp20a1, Cyp2s1, Cyp39a1, Cyp51, Cyren, Cyria, Cystm1, Cyth2, Czib, D2hgdh,
D330020A13Rik, D3Ertd751e, D430041D05Rik, D630045J12Rik, D930020B18Rik, Dag1, Dalrd3, Dap, Dap3, Dapk1, Dapk3, Daxx, Dbf4, Dbi, Dbil5, Dbn1, Dbndd2, Dbp, Dbr1, Dcaf11, Dcaf13, Dcaf15, Dcaf17, Dcaf6, Dcaf7,
Dcakd, Dclk2, Dclre1a, Dclre1b, Dcp2, Dcph1, Dcps, Dctd, Dctn3, Dctn4, Dctn5, Dctn6, Dctpp1, Dcun1d1, Dcun1d2, Dcun1d3, Dcun1d4, Dcxr, Ddah2, Ddb2, Ddhd1, Ddhd2, Ddias, Ddost, Ddrgk1,
Ddx20, Ddx23, Ddx39a, Ddx42, Ddx49, Ddx51, Ddx54, Ddx55, Ddx56, Deaf1, Decr1, Decr2, Dedd, Degs1, Dek, Dele1, Dennd11, Dennd1a, Dennd2a, Dennd2c, Dennd3, Dennd4b, Dennd5b, Denr, Depdc1a,
Depdc1b, Depdc5, Derl1, Derpc, Desi1, Dffb, Dgat2, Dgcr6, Dgka, Dgkd, Dgkh, Dgki, Dgkz, Dhcr7, Dhps, Dhrs1, Dhrs11, Dhrs3, Dhx15, Dhx29, Dhx30, Dhx32, Dhx35, Dhx38, Dhx40,
Diablo, Diaph2, Diaph3, Dido1, Dio3, Dipk1a, Dis3, Dis3l, Disc1, Disp3, Dixdc1, Dleu7, Dlg1, Dlg5, Dlgap3, Dlgap4, Dll1, Dll3, Dlx1, Dmac1, Dmac2, Dmac2l, Dmap1, Dmrt1, Dmrta2,
Dmtf1, Dmtn, Dmxl2, Dna2, Dnaaf1, Dnaaf10, Dnaaf19, Dnaaf4, Dnai1, Dnai4, Dnai7, Dnaja1, Dnajb1, Dnajb11, Dnajb14, Dnajb2, Dnajb5, Dnajb6, Dnajc1, Dnajc10, Dnajc11, Dnajc12, Dnajc14, Dnajc17, Dnajc19,
Dnajc2, Dnajc24, Dnajc27, Dnajc3, Dnajc30, Dnajc5, Dnajc6, Dnajc7, Dnajc8, Dnajc9, Dnal1, Dnase2a, Dnhd1, Dnlz, Dnm1, Dnm2, Dnmt1, Dnmt3a, Dnmt3b, Dnpep, Dnttip1, Doc2a, Dock3, Dock4, Dock5,
Dock9, Dohh, Dok2, Dolk, Donson, Dpagt1, Dpcd, Dpf1, Dpf2, Dph3, Dph6, Dph7, Dpm1, Dpm2, Dpp3, Dpp7, Dpp8, Dpp9, Dpy19l1, Dpy19l3, Dpy19l4, Dpy30, Dpysl2, Dr1, Dram1,
Dram2, Drap1, Drc10, Drc3, Drc8, Drg1, Drosha, Dscc1, Dse, Dsel, Dsg2, Dsp, Dst, Dtl, Dtnb, Dtwd2, Dtx3, Dus4l, Dusp1, Dusp10, Dusp12, Dusp13, Dusp14, Dusp15, Dusp16,
Dusp5, Dusp6, Dusp7, Dusp8, Dut, Dvl2, Dync1i2, Dync2h1, Dync2i1, Dynll1, Dynll2, Dynlrb1, Dynlt2b, Dyrk1a, Dyrk1b, Dyrk2, Dzank1, Dzip3, E2f2, E2f4, E2f5, E2f7, E2f8, Eaf1, Eaf2,
Eapp, Ears2, Ebag9, Ebna1bp2, Ecd, Ece1, Ece2, Eci2, Ecpas, Ecsit, Edf1, Edrf1, Eea1, Eed, Eef1a1, Eef1akmt2, Eef1akmt3, Eef1akmt4, Eef1b2, Eef1d, Eef1g, Eef2k, Eeig1, Eeig2, Efcab11,
Efcab14, Efcab7, Efcab9, Efcc1, Efl1, Efna4, Efnb2, Efr3a, Efs, Egln1, Egr1, Egr4, Ehbp1, Ehd1, Ehd4, Ehmt2, Ei24, Eif1, Eif1a, Eif1b, Eif2ak1, Eif2ak2, Eif2ak3, Eif2ak4, Eif2b1,
Eif2b2, Eif2b4, Eif2s1, Eif3a, Eif3b, Eif3f, Eif3i, Eif3j1, Eif3k, Eif4a1, Eif4a3, Eif4e, Eif4enif1, Eif4g2, Eif4g3, Eif5, Eif5a, Eif6, Elavl1, Elf1, Elf2, Elf4, Elk3, Elk4, Ell,
Elmod2, Elmod3, Eloc, Elovl5, Elp1, Elp2, Elp4, Elp5, Elp6, Emc10, Emc6, Emc7, Emc8, Emc9, Eme1, Eme2, Emg1, Eml3, Emsy, Enah, Enc1, Engase, Enho, Enkd1, Eno1,
Enpp4, Ensa, Entpd1, Entpd5, Entpd6, Entpd7, Entr1, Entrep3, Eogt, Eomes, Ep400, Epas1, Epb41, Epb41l1, Epb41l5, Epc1, Epc2, Epha1, Epha4, Epha7, Ephb4, Ephx4, Epm2aip1, Eps8, Erap1,
Erbb3, Erbin, Erc1, Ercc1, Ercc3, Ercc4, Ercc6l2, Ercc8, Erg28, Ergic2, Ergic3, Erh, Eri2, Eri3, Erlec1, Erlin1, Ermp1, Ern1, Ero1a, Erp29, Erp44, Esco1, Espn, Esrrb, Etfa,
Etfb, Etfdh, Etnk1, Ets1, Ets2, Etv1, Etv4, Etv6, Eva1b, Eva1c, Evc, Evi5, Evi5l, Ewsr1, Exd1, Exo1, Exo5, Exoc2, Exoc3, Exoc3l, Exoc4, Exoc7, Exosc1, Exosc3, Exosc4,
Exosc7, Exosc8, Ext1, Extl2, Eya1, Ezh2, F3, Fa2h, Faap100, Faap20, Faap24, Fads2, Faf2, Fah, Faim, Fam117b, Fam120a, Fam120c, Fam124a, Fam133b, Fam135a, Fam13c, Fam161a, Fam161b, Fam168b,
Fam171a1, Fam171b, Fam216a, Fam217b, Fam221b, Fam222a, Fam227a, Fam227b, Fam228b, Fam229b, Fam234b, Fam241b, Fam3a, Fam50a, Fam53a, Fam53b, Fam76a, Fam76b, Fam78a, Fam78b, Fam89a, Fam8a1, Fam98c, Fancb, Fancc,
Fancd2, Fance, Fancf, Fancg, Fank1, Far1, Farp1, Farp2, Fars2, Fastk, Fastkd1, Fastkd2, Fastkd3, Fat1, Fblim1, Fbn1, Fbrsl1, Fbxl12, Fbxl13, Fbxl19, Fbxl20, Fbxl3, Fbxl6, Fbxl7, Fbxl8,
Fbxo10, Fbxo11, Fbxo2, Fbxo21, Fbxo22, Fbxo24, Fbxo27, Fbxo30, Fbxo33, Fbxo38, Fbxo42, Fbxo43, Fbxo44, Fbxo45, Fbxo5, Fbxo6, Fbxo7, Fbxo8, Fbxo9, Fbxw11, Fbxw17, Fbxw2, Fbxw4, Fbxw7, Fbxw9,
Fcf1, Fchsd1, Fchsd2, Fcor, Fdft1, Fdps, Fdxacb1, Fdxr, Fem1a, Fen1, Ffar4, Fgd1, Fgd4, Fgd6, Fgf20, Fgf4, Fgf9, Fgfr1, Fgfr1op2, Fgfr2, Fgfr3, Fhdc1, Fhl3, Fhl4, Fhod1,
Fhod3, Fibp, Fig4, Fip1l1, Fiz1, Fkbp15, Fkbp1a, Fkbp2, Fkbp3, Fkbp4, Fkbp5, Fkbp8, Fkbp9, Fkrp, Flcn, Flywch2, Fmc1, Fmn1, Fn1, Fnbp1, Fnbp1l, Fnbp4, Fndc3a, Fndc3b, Fnta,
Fos, Fosb, Fosl2, Foxa3, Foxf1, Foxj1, Foxj2, Foxj3, Foxm1, Foxn3, Foxn4, Foxp1, Foxred1, Fpgs, Fpgt, Fra10ac1, Fras1, Frg2f1, Frmd4b, Frs2, Fryl, Fsd1l, Fst, Fto, Ftsj1,
Ftsj3, Fubp3, Furin, Fut8, Fut9, Fv1, Fxn, Fxr1, Fxyd6, Fyco1, Fyn, Fyttd1, Fzd10, Fzd3, Fzd4, Fzd6, Fzd7, G2e3, G3bp1, G6pdx, Gaa, Gabarap, Gabarapl2, Gabbr1, Gabpa,
Gabpb1, Gabpb2, Gabrb3, Gak, Gal3st3, Gale, Galk2, Galns, Galnt1, Galnt10, Galnt13, Galnt16, Galnt17, Galnt4, Galnt9, Galt, Ganab, Ganc, Gapdh, Gar1, Garnl3, Gart, Gas2, Gas2l1, Gas7,
Gata2, Gatad2a, Gatad2b, Gatb, Gatc, Gatd1, Gba2, Gbe1, Gbx2, Gcc1, Gcc2, Gcdh, Gclm, Gcnt4, Gda, Gde1, Gdf9, Gdpgp1, Gem, Get4, Gfer, Gfm2, Gfod2, Gfpt1, Gfra2,
Gga3, Ggn, Ggnbp2, Ggt7, Gid4, Gid8, Gin1, Gins1, Gipc1, Gipc2, Git2, Gjb3, Gkap1, Gla, Glb1l, Glcci1, Glce, Gldc, Gle1, Glg1, Gli3, Glis3, Glmn, Glmp, Glod4,
Glp1r, Glrx2, Glrx5, Gls, Gls2, Gltp, Glud1, Glul, Glyr1, Gm10300, Gm10306, Gm10549, Gm10643, Gm10645, Gm10699, Gm10717, Gm10840, Gm10941, Gm10961, Gm12258, Gm13889, Gm19426, Gm20403, Gm20422, Gm20449,
Gm20517, Gm20695, Gm21974, Gm21985, Gm21992, Gm26938, Gm27021, Gm27029, Gm28044, Gm28047, Gm28557, Gm28778, Gm29394, Gm29427, Gm3604, Gm3625, Gm37240, Gm43552, Gm43738, Gm44503, Gm49486, Gm5113, Gm5447, Gm5468, Gm5475,
Gm5617, Gm6658, Gm6899, Gm7008, Gm9776, Gm9903, Gm9925, Gm9945, Gm9949, Gm9955, Gm9958, Gm9996, Gmcl1, Gmeb2, Gmfb, Gmfg, Gmnn, Gmppb, Gmpr2, Gna11, Gna12, Gna13, Gnas, Gnb1, Gnb1l,
Gnb2, Gne, Gng5, Gnl1, Gnl3, Gnpda1, Golga1, Golga2, Golga3, Golga5, Golga7, Golm2, Golph3l, Golt1b, Gorab, Gorasp2, Gosr1, Gosr2, Gpaa1, Gpalpp1, Gpam, Gpank1, Gpatch1, Gpatch11, Gpatch2,
Gpatch3, Gpbp1, Gpbp1l1, Gpc1, Gpc4, Gpc5, Gphn, Gpn1, Gpn2, Gpn3, Gpr107, Gpr108, Gpr12, Gpr137, Gpr139, Gpr153, Gpr155, Gpr160, Gpr176, Gpr19, Gpr27, Gpr3, Gprasp1, Gprasp3, Gprc5c,
Gprin2, Gps1, Gps2, Gpx3, Gpx4, Gpx7, Grb2, Grcc10, Grhl2, Grid1, Grik3, Grik4, Grin1, Grip1, Grk2, Grk4, Grk6, Grn, Grsf1, Gse1, Gsk3b, Gskip, Gss, Gstm4, Gstz1,
Gtf2a1, Gtf2b, Gtf2e1, Gtf2e2, Gtf2f1, Gtf2h1, Gtf2h4, Gtf2h5, Gtf2i, Gtf2ird2, Gtf3a, Gtf3c1, Gtpbp10, Gtpbp2, Gtpbp3, Gtpbp4, Gtpbp6, Gtse1, Gucd1, Gusb, Gxylt1, Gyg1, Gys1, H1f10, H2-K1,
H2ac11, H2ac13, H2ac22, H2ac23, H2ac4, H2ac6, H2ac7, H2ac8, H2az1, H2az2, H2bc12, H2bc14, H2bc4, H3-3a, H3c1, Hacd2, Hace1, Hacl1, Hadha, Hadhb, Haghl, Hap1, Harbi1, Hars1, Has3,
Haus2, Haus4, Haus5, Haus8, Hbegf, Hbp1, Hcn4, Hcrtr1, Hdac11, Hdac4, Hdac6, Hdac7, Hddc2, Hdgf, Hdgfl3, Hdhd2, Hdhd5, Hdlbp, Hectd1, Hectd2, Helb, Hemk1, Hemk2, Hepacam2, Herc2,
Herpud1, Hes1, Hexa, Hexd, Hexim1, Hexim2, Hgs, Hhat, Hhex, Hic1, Hic2, Hid1, Hif1an, Hif3a, Higd1a, Hikeshi, Hint2, Hint3, Hip1, Hipk1, Hipk3, Hira, Hirip3, Hist1h2ap, Hivep2,
Hk1, Hk2, Hlcs, Hmg20a, Hmg20b, Hmga1, Hmgb1, Hmgb2, Hmgcll1, Hmgcr, Hmgn1, Hmgn2, Hmgxb3, Hmmr, Hmox1, Hmx2, Hnrnpa0, Hnrnpa2b1, Hnrnpa3, Hnrnpc, Hnrnpd, Hnrnph1, Hnrnph2, Hnrnph3, Hnrnpl,
Hnrnpll, Hnrnpr, Hnrnpu, Hnrnpul2, Homer1, Homer2, Hook3, Hoxa1, Hoxa4, Hoxd1, Hp1bp3, Hps4, Hps5, Hr, Hrh3, Hs2st1, Hs3st4, Hs3st5, Hs3st6, Hs6st3, Hscb, Hsd17b12, Hsd17b4, Hsd17b8, Hsdl1,
Hsdl2, Hsf1, Hsp90aa1, Hsp90ab1, Hsp90b1, Hspa14, Hspa2, Hspa4l, Hspa5, Hspa8, Hspb6, Hspbap1, Hspd1, Hspe1, Hsph1, Htatsf1, Htr4, Htra1, Htra2, Hunk, Hus1, Huwe1, Hyal2, Hykk, Hyls1,
Hyou1, Hypk, Iars2, Iba57, Ibtk, Ica1, Ica1l, Icam5, Ice2, Icmt, Id2, Id3, Id4, Idh1, Idh3g, Idi1, Idua, Ier2, Ier5l, Iffo1, Ifnar1, Ifnar2, Ifrd1, Ift122, Ift140,
Ift20, Ift22, Ift46, Ift52, Ift80, Ift88, Igdcc3, Igf2bp1, Igf2bp2, Igf2r, Igfbp2, Igfbp7, Ighmbp2, Igsf3, Igsf9, Ik, Ikbip, Ikbkg, Ikzf5, Il10rb, Il17d, Il4i1, Il7, Ilf3, Ilk,
Immp1l, Immp2l, Immt, Imp4, Impa1, Impdh1, Inafm1, Inca1, Ing1, Ing3, Ing5, Inha, Inhca, Inka1, Inka2, Ino80, Ino80d, Ino80e, Inpp1, Inpp4a, Inpp5e, Inpp5f, Inpp5k, Insig2, Insyn1,
Ints10, Ints11, Ints13, Ints14, Ints2, Ints3, Ints5, Ints6, Ints7, Ints8, Ints9, Invs, Ip6k1, Ipo4, Ipo5, Ipo8, Ippk, Iqank1, Iqcb1, Iqce, Iqcg, Iqch, Iqck, Iqgap3, Irak3,
Ireb2, Irf1, Irf2, Irf2bp1, Irf2bp2, Irf3, Irgq, Irs1, Isca1, Isca2, Iscu, Isg20l2, Ism1, Ism2, Itfg2, Itga8, Itgav, Itgb1, Itgb1bp1, Itgb3bp, Itgb4, Itgb5, Itpa, Itpka, Itpkc,
Itprip, Itsn1, Itsn2, Ivns1abp, Jade2, Jag1, Jak3, Jakmip1, Jam2, Jarid2, Jdp2, Jkamp, Jmjd4, Jmjd6, Jmjd8, Josd1, Josd2, Jph1, Jpt2, Jrk, Jtb, Junb, Kank1, Kank2, Kank4,
Kansl1, Kansl1l, Kansl2, Kansl3, Kars1, Kat2a, Kat5, Kat6a, Kat6b, Kat7, Katnal1, Katnb1, Katnbl1, Kazald1, Kbtbd2, Kbtbd3, Kbtbd4, Kcmf1, Kcna3, Kcnab2, Kcnb1, Kcnc4, Kcnh3, Kcnip3, Kcnj11,
Kcnj12, Kcnj2, Kcnj4, Kcnk5, Kcnma1, Kcnmb4, Kcnq2, Kcnt1, Kctd10, Kctd12, Kctd13, Kctd15, Kctd18, Kctd2, Kctd21, Kctd6, Kctd7, Kctd9, Kdg4, Kdm1a, Kdm2b, Kdm3a, Kdm4a, Kdm4c, Kdm4d,
Kdm5a, Kdm8, Kdsr, Keap1, Khdrbs1, Khsrp, Kiaa0100, Kiaa0895, Kiaa1522, Kif13b, Kif18b, Kif1b, Kif20a, Kif24, Kif26b, Kif2a, Kif3a, Kif5b, Kif9, Kifbp, Kifc1, Kifc2, Kifc3, Kin, Kirrel2,
Kiss1r, Kiz, Klc1, Klc2, Klf10, Klf11, Klf13, Klf4, Klf7, Klf9, Klhdc1, Klhdc3, Klhdc4, Klhdc8a, Klhdc8b, Klhl10, Klhl15, Klhl17, Klhl18, Klhl2, Klhl22, Klhl26, Klhl28, Klhl29, Klhl32,
Klhl36, Klhl42, Klhl7, Kmt2b, Kmt2d, Kmt5a, Kmt5b, Knl1, Knop1, Kpna3, Kpna4, Kpna6, Kpna7, Kpnb1, Kptn, Krabd3, Krcc1, Kremen1, Krtcap3, Ksr1, Kxd1, Kyat1, L3hypdh, L3mbtl1, L3mbtl2,
L3mbtl3, Lacc1, Lamtor1, Lamtor2, Lamtor3, Lamtor4, Lancl1, Lap3, Laptm5, Large1, Large2, Larp1b, Larp4, Larp4b, Larp7, Lasp1, Lats1, Lats2, Lbhd1, Lbr, Lck, Lcmt2, Lcor, Lcorl, Ldb1,
Ldha, Ldlrad3, Lekr1, Lemd1, Lemd3, Leprotl1, Lgals8, Lhfpl2, Lhfpl6, Lhx4, Lias, Lifr, Lig1, Lig3, Lig4, Lima1, Limch1, Limd2, Limk1, Limk2, Lin28a, Lin52, Lin7b, Lin7c, Lin9,
Lins1, Lipt2, Litaf, Llgl1, Lmbr1, Lmbr1l, Lmbrd1, Lmbrd2, Lmnb1, Lmnb2, Lmo2, Lmtk2, Lmtk3, Lnpk, Lonp1, Lonp2, Lonrf2, Lonrf3, Lpar1, Lpar2, Lpcat2, Lpcat4, Lpin2, Lpin3, Lpp,
Lrba, Lrch4, Lrfn2, Lrfn4, Lrig1, Lrig2, Lrp1, Lrp10, Lrp12, Lrp2, Lrp4, Lrp8, Lrpap1, Lrpprc, Lrrc24, Lrrc28, Lrrc3b, Lrrc4, Lrrc45, Lrrc46, Lrrc49, Lrrc51, Lrrc57, Lrrc58, Lrrc75a,
Lrrc8a, Lrrc8b, Lrrc8d, Lrrfip1, Lrrfip2, Lrriq3, Lrwd1, Lsm1, Lsm14a, Lsm14b, Lsm2, Lsm3, Lsm4, Lss, Lta4h, Ltbp1, Ltbr, LTO1, Luc7l, Luc7l2, Ly6e, Lyar, Lyn, Lypla2, Lyrm1,
Lyrm2, Lyrm4, Lyset, Lysmd1, Lyzl4, Lzic, Lztfl1, Lztr1, Macf1, Macir, Macroh2a1, Mad2l1bp, Mad2l2, Madd, Maea, Maf1, Maff, Mafg, Mageb3, Magi2, Maip1, Maml1, Man1a2, Man1c1, Man2b2,
Man2c1, Manba, Manf, Maoa, Map1a, Map1b, Map1lc3a, Map1lc3b, Map1s, Map2k2, Map2k3, Map2k7, Map3k1, Map3k11, Map3k12, Map3k3, Map3k4, Map3k5, Map3k7, Map3k8, Map3k9, Map4k1, Map4k2, Map4k4, Map7,
Map9, Mapda, Mapk1, Mapk1ip1, Mapk1ip1l, Mapk3, Mapk4, Mapk6, Mapk7, Mapk8ip2, Mapkap1, Mapkapk3, Mapkbp1, Mapre1, Mapre2, Mapre3, Mapt, Marchf11, Marchf5, Marchf6, Marchf7, Marchf9, Marf1, Mark1, Mark2,
Mark4, Mars1, Maskbp3, Mast2, Mast3, Mast4, Mat2a, Matcap1, Matn2, Matr3, Mau2, Mbd3, Mbd4, Mbd5, Mblac2, Mbnl1, Mbnl2, Mboat2, Mboat7, Mbtd1, Mbtps1, Mcee, Mcf2l, Mcm10, Mcm3ap,
Mcm4, Mcm7, Mcm8, Mcoln1, Mcph1, Mcrip1, Mcrs1, Mcu, Mdfic, Mdga1, Mdh1, Mdh1b, Mdm2, Me2, Mea1, Meaf6, Med1, Med11, Med12l, Med13, Med13l, Med18, Med20, Med24, Med25,
Med26, Med28, Med29, Med31, Med6, Med8, Med9, Megf9, Men1, Mesd, Met, Metap1, Metap2, Mettl1, Mettl13, Mettl15, Mettl17, Mettl18, Mettl21a, Mettl23, Mettl24, Mettl25, Mettl25b, Mettl27, Mettl28,
Mettl5, Mettl6, Mettl8, Mex3a, Mex3c, Mfap1a, Mfap1b, Mfn2, Mfsd6, Mfsd8, Mgat1, Mgat3, Mgat4b, Mgat5, Mgll, Mgme1, Mgst3, Mia2, Mia3, Mical1, Mical2, Micos13, Mid1ip1, Mideas, Midn,
Mier1, Mier2, Mif4gd, Miga1, Miip, Mindy1, Mindy2, Mindy4, Mink1, Minpp1, Mis12, Mis18a, Mitd1, Mki67, Mkks, Mknk2, Mkrn1, Mlh1, Mllt10, Mllt3, Mllt6, Mlxip, Mmaa, Mmachc, Mmadhc,
Mme, Mmgt2, Mmp14, Mmp2, Mmp23, Mms19, Mms22l, Mmut, Mn1, Mnmip1, Mnt, Moap1, Mob1a, Mob2, Mob3c, Mob4, Mocs3, Mogs, Mon1b, Morc2a, Morc4, Morf4l1, Morf4l2, Morn2, Morn4,
Morn5, Mov10, Mpc1, Mpc2, Mpdu1, Mphosph10, Mphosph9, Mpi, Mpnd, Mpp3, Mpst, Mpv17, Mpv17l, Mpz, Mpzl1, Mras, Mre11a, Mri1, Mrm1, Mrm2, Mrm3, Mroh8, Mrpl1, Mrpl12, Mrpl13
